Organism: Homo sapiens
Source: TFLink, small- and large-scale evidence

Targets (22):
- ACVR1B (activin A receptor type 1B)
- CDK1 (cyclin dependent kinase 1)
- CDKN1A (cyclin dependent kinase inhibitor 1A)
- CDKN2B (cyclin dependent kinase inhibitor 2B)
- COL1A1 (collagen type I alpha 1 chain)
- COL1A2 (collagen type I alpha 2 chain)
- COL3A1 (collagen type III alpha 1 chain)
- COL5A2 (collagen type V alpha 2 chain)
- COL6A2 (collagen type VI alpha 2 chain)
- COL6A3 (collagen type VI alpha 3 chain)
- CTNNB1 (catenin beta 1)
- HMOX1 (heme oxygenase 1)
- KRT14 (keratin 14)
- LEF1 (lymphoid enhancer binding factor 1)
- MET (MET proto-oncogene, receptor tyrosine kinase)
- MYC (MYC proto-oncogene, bHLH transcription factor)
- RNF111 (ring finger protein 111)
- RNMT (RNA guanine-7 methyltransferase)
- SLTM (SAFB like transcription modulator)
- TGFB1 (transforming growth factor beta 1)
- TGFBR1 (transforming growth factor beta receptor 1)
- WWP1 (WW domain containing E3 ubiquitin protein ligase 1)

Transcription factor: SMAD7 (SMAD family member 7)
